# THOC7

Organism: Homo sapiens
Source: miEAA, miRTarBase mature

microRNAs (2):
hsa-miR-26b-5p, hsa-miR-155-5p
